MP_DECREASED_CIRCULATING_THYROID_STIMULATING_HORMONE_LEVEL
Mus musculus, MSigDB 2026.2.Mm, Mammalian Phenotype Ontology

reduced amount in the blood of the hormone that stimulates the growth and function of the thyroid gland

Exact source: MP:0005119

Members (6):
Cga, Dio3, Igsf1, Prop1, Trh, Vgf
